Organism: Caenorhabditis elegans
Source: WormBase anatomy annotations

Genes expressed here: enriched, WBPaper00061340 (298):
let-413, set-15, zmp-5, fkh-6, B0198.3, vab-1, nhr-35, sox-2, peb-1, ceh-31, nhr-23, cpn-1, cutl-3, cdh-3, kvs-2, skr-21, hrg-1, ptr-9, Y110A2AL.4, igcm-1, C02F12.8, bam-2, blmp-1, F48C5.2, pdi-2,
T10B10.8, mdss-1, lpr-3, spp-24, hmr-1, Y11D7A.3, ethe-1, F52C9.5, R12C12.5, srlf-31, clc-5, F57F5.3, Y51A2A.16, lit-1, ZK856.7, cepr-104.2, C34C12.6, fbxo-11.2, par-3, C14A4.13, spig-17, cutl-24, chtl-1, Y37A1A.4, aff-1,
fah-1, ndg-4, Y71A12B.15, lpr-6, sssh-1, C05B5.4, Y52B11A.20, lin-33, acl-11, C32B5.6, cdh-1, gcy-22, spi-1, F34H10.3, ntl-2.2, nlg-1, C06E7.4, F23F1.4, F49F1.7, Y65A5A.1, magu-2, ztf-29, Y38H6A.5, C13G3.1, mex-3,
R11G1.7, lgl-1, fhod-1, R11G1.2, bah-1, hhat-2, fbxb-101, hil-7, txbp-3, cutl-28, F13A2.10, C32B5.18, ten-1, rig-4, F21G4.1, cyk-1, Y105E8A.1, clc-7, inx-13, ptr-15, gfi-2, T02G5.14, hst-3.1, mls-2, cpg-20,
F59F5.7, C47F8.1, T03D8.6, inx-12, skpo-3, wrk-1, R09A8.5, ZK512.1, F15B9.11, msa-1, kup-1, Y105C5A.1268, ced-6, ugt-50, meg-4, uig-1, nrf-6, F58H1.5, ver-3, cutl-9, ddo-3, Y41D4A.3, hlh-16, igcm-3, elt-6,
scly-1, fbxb-56, fkb-7, K12G11.6, F59E11.7, nrfl-1, clc-2, F49C5.12, magi-1, lin-26, inx-5, dep-1, Y52B11A.12, vab-3, C33D9.6, dis-3, B0395.3, gtnt-51, clc-8, par-1, chdp-1, magu-3, C07A9.5, T01D3.3, B0353.1,
sax-3, dpy-10, C01G10.4, nsy-4, gln-6, C54D10.10, C24H10.3, Y51A2D.21, ras-1, dhs-27, ceh-43, glam-5, cutl-21, srx-76, C05D9.4, clec-266, zig-10, dre-1, fbxc-40, gly-6, ZC449.5, set-20, lim-7, F56C11.5, col-150,
idpp-15, ncx-3, mes-1, coh-1, nape-2, K02E10.6, clp-10, crb-1, cutl-20, nhr-25, aqp-6, lat-1, F21D5.9, vav-1, lin-42, C09F12.2, dap-1, myrf-1, C29E4.15, ceh-30, nhr-154, unc-39, kel-8, C17G1.5, gpx-3,
F21A3.3, ral-1, R03H10.2, T02E1.8, prkl-1, fbxb-2, mab-20, nhr-11, D1046.16, mec-8, egl-38, C07G1.15, F48G7.4, Y40A1A.3, gadr-5, egl-1, B0228.1, Y50E8A.1, C33D9.13, C46H3.2, C11H1.7, fbxb-7, ifbp-1, ZC443.4, T09B9.1,
hbl-1, F59B2.8, F32D1.3, T23F11.4, T04F8.9, F07C6.4, cutl-29, Y22D7AL.6, cyp-43A1, M01H9.5, T04G9.4, C29F7.3, R05D3.9, tol-1, lir-1, W04A8.4, egl-26, C48B4.13, F53A2.1, mab-31, hot-6, cutl-23, aat-3, T19A6.1, ceh-8,
exc-7, pac-1, W08A12.3, slt-1, F56C4.1, cutl-16, C14H10.2, flp-15, zig-8, mua-3, pros-1, bed-3, atn-1, memo-1, gpx-5, R07D5.2, cal-5, unc-129, skat-1, dlg-1, F36A2.10, nssp-35, aqp-2, F53A10.2, egl-18,
ptr-22, spr-1, F35D2.3, R05G6.10, col-98, nhr-221, C07A9.13, shn-1, F13E9.11, tth-1, K08E5.5, cyp-33A1, phlp-2, Y43F4A.1, hmbx-1, W03G11.4, lron-11, Y50D7A.10, ugt-59, T07A5.1, T23B3.2, sym-2, C01G10.15

Further genes annotated to more specific terms (238):
kcnl-4, M110.8, F56B3.2, hpo-36, mam-8, ztf-30, clp-7, fipr-23, W06A11.1, F52H3.6, gst-21, F32D8.7, C25G6.3, fbxb-47, obr-2, wrt-10, srlf-1, T24B8.4, lact-2, B0222.11, acly-1, nspe-4, fbxc-44, Y34B4A.4, coel-1,
F32A5.4, T07F12.1, dnj-24, hsp-43, suox-1, F54D12.2, F33G12.6, col-34, mam-5, ceh-16, moe-3, C09G1.4, npr-36, K08H2.10, spp-13, nmgp-1, R08C7.1, sma-2, T14B4.5, H04D03.4, E02C12.11, Y43F11A.1, F11E6.8, nssp-1, epic-1,
F46C8.1, C01C10.2, F09F7.6, T01C8.2, swsn-7, glna-1, F54D12.8, abts-4, fmil-1, srdf-3, hhat-1, mboa-1, R04B3.1, cnnm-4, F22G12.3, col-186, lgc-27, F59A3.13, Y20F4.4, die-1, pat-12, dbd-5, F55D12.1, C24A8.6, col-158,
cutl-8, unc-62, C49H3.16, F09C6.11, Y54F10AM.6, ugt-58, mlt-8, T05H4.4, C06H5.8, tbx-2, hog-1, col-113, rhgf-2, K03H9.3, K01A2.5, C56E6.7, C07F11.2, Y105E8A.13, M03F4.6, srh-72, T13C2.2, lpr-5, fbxb-3, ceh-41, K10D6.3,
Y53F4B.27, tph-1, ptr-2, strm-1, cnc-10, F13D11.3, ptr-17, dbd-14, rbm-26, jud-4, ugt-6, ltd-1, ZK1128.7, mab-7, col-61, nssp-73, sdz-33, F01D5.6, asp-4, lin-24, pqn-72, glt-1, hlh-25, K05F6.4, srg-58,
pqn-83, hum-2, lpr-1, C52G5.2, C06E4.2, mup-4, F40H3.1, Y71G12B.25, C37A5.6, lpr-4, F26F12.3, pssy-2, del-2, acs-3, ZK131.11, Y54G2A.11, Y47D9A.3, grl-18, M03E7.2, lips-3, K09G1.1, gmeb-3, C25E10.12, lron-15, F09C6.12,
F46H6.5, col-105, nas-13, nex-3, ifa-4, T19D12.6, Y38H6C.16, F33A8.7, C08G9.2, cpg-22, F46C3.2, Y57E12AR.1, grd-16, cutl-11, zyg-12, F54E4.3, spsb-1, Y47D9A.1, Y32G9B.1, nas-7, sax-2, Y50E8A.12, col-14, F39D8.3, C11H1.9,
R08A2.5, Y38H6C.15, pals-23, che-14, bus-18, ZK546.2, C09F5.1, C46C2.3, R05G9R.1, Y73B6BL.288, K05B2.2, oac-46, Y39E4B.5, melo-2, E02C12.10, wrt-9, fbxb-96, acs-20, mec-4, F21A9.1, F20G2.3, far-7, dbd-8, cutl-17, abch-1,
ZC21.8, F54D12.1, dma-1, clc-6, T10B5.10, dyf-4, pugs-4, abu-12, R09E10.13, dbd-18, famk-1, C36B7.5, nssp-24, H10E21.5, sru-27, unc-23, dhs-16, T10B11.4, paqr-3, K02F6.7, atf-8, ugt-55, sel-7, lfi-1, col-177,
C34B2.11, cuti-1, T06D8.10, ZK909.3, K03A11.1, C07A9.12, ram-5, R07E3.7, nhr-91, W02F12.8, ptr-10, F43G6.8, dbd-9

Structure: ADE sheath cell
anterior deirid sheath cell.
Identifier: WBbt:0008411
Parent terms: is a neuronal sheath cell
Child terms with annotated genes: ADEshR (301); ADEshL (304)
